# 217 min post first-cleavage Ce

Organism: Caenorhabditis elegans
Source: WormBase development annotations

The time period encompassing the 217th minute post first cleavage at 20 Centigrade with respect to Sulston's lineage tree.

Genes expressed at this stage: WBPaper00040986 (110):
alr-1, aptf-4, attf-2, attf-4, B0310.2, C25D7.10, C50F7.5, cdc-5L, ceh-16, ceh-21, ceh-27, ceh-36, ceh-41, ceh-43, ceh-6, cep-1, cnd-1, cwn-1, dhhc-10, die-1, dmd-4, dpl-1, dpy-31, dsl-1, eef-1A.1,
egl-27, egl-5, elt-1, elt-2, elt-6, eor-1, F16B12.6, F21D5.9, fkh-4, gadr-1, glp-1, his-72, hlh-1, hlh-16, hlh-26, hlh-3, hmg-1.2, hnd-1, irx-1, isw-1, lgmn-1, lin-1, lin-11, lin-13, lin-26,
lin-32, lin-39, lir-2, lsy-27, mab-5, madf-10, mel-28, mep-1, mir-57, mir-61, mml-1, mnm-2, moe-3, myrf-2, nfyb-1, nhr-171, nhr-2, nhr-23, nhr-25, nhr-49, nhr-57, nhr-67, nhr-68, nhr-69, nhr-79,
nob-1, pal-1, pax-3, pbrm-1, pes-1, pgp-2, pgp-3, pha-4, pros-1, R144.3, rad-54.L2, rbm-26, ref-1, ref-2, saeg-2, sdz-28, sdz-38, skr-8, sma-9, sup-37, swsn-7, T22C8.3, tbx-11, tbx-35, tbx-37,
tbx-38, tbx-8, tbx-9, tlp-1, tps-2, ttx-3, unc-130, vab-7, zip-8, zip-9

Identifier: WBls:0000328
Parent terms: is a occurrent; is a C. elegans life stage occurring during gastrulation; part of gastrulating embryo Ce
